GO term: hemangioblast cell differentiation
Species: Rattus norvegicus
Database: Gene Ontology annotations
Description: The process in which a relatively unspecialized cell acquires the characteristics of a mature hemangioblast. Hemangioblasts are the proposed common precursor of blood and endothelial lineages.
Identifier: GO:0060217
Parent terms: is a mesodermal cell differentiation; part of primitive hemopoiesis
Aspect: biological process
Evidence codes: ISO sequence orthology

Genes annotated directly (1):
- Tal1 (TAL bHLH transcription factor 1, erythroid differentiation factor): acts upstream of or within, ISO
